Organism: Homo sapiens
Source: Probes & Drugs

Targets (4):
- RORC (RAR related orphan receptor C): biochemical pActivity 4.4
- PPX1: biochemical pActivity 6.07
- LMNA (lamin A/C): biochemical pActivity 8.66
- PETD: biochemical pActivity 6.28

Compound: SIMAZINE
